Organism: Schizosaccharomyces pombe
Source: PomBase single-locus phenotype annotations

Genes whose perturbation gives this phenotype (1):
- wis4 (MAP kinase kinase kinase Wis4): wis4delta (deletion, transcript expression level) PMID:9614178

Phenotype: delayed onset of protein phosphorylation during cellular response to oxidative stress
A cellular process phenotype observed in the vegetative growth phase of the life cycle in which the phosphorylation of one or more specific proteins, or of specific protein sites, begins later than normal during a cellular response to oxidative stress.
Identifier: FYPO:0003952
Synonyms: delayed onset of protein phosphorylation during cellular response to oxidative stress during vegetative growth; delayed onset of protein phosphorylation during oxidative stress response; delayed onset of protein/peptide phosphorylation during cellular response to oxidative stress; delayed protein phosphorylation during cellular response to oxidative stress
Parent terms: is a delayed onset of protein phosphorylation during vegetative growth
